# acrokeratosis verruciformis

Organism: Caenorhabditis elegans
Source: Alliance of Genome Resources disease annotations
Evidence codes: IEA electronic annotation

A keratosis that has material basis in mutations in the ATP2A2 gene.

Associated genes (1):
- sca-1 (Calcium-transporting ATPase): implicated via orthology, IEA based on ATP2A2 (Hsa)

Identifier: DOID:0050606
Synonyms: acrokeratosis verruciformis of Hopf; AKV; Hopf acrokeratosis verruciformis; Hopf disease
Parent terms: is a autosomal dominant disease; is a keratosis
